L-tyrosine transmembrane transporter activity
Danio rerio, Gene Ontology annotations

Enables the transfer of L-tyrosine from one side of a membrane to the other. L-tyrosine is 2-amino-3-(4-hydroxyphenyl)propanoic acid.

Identifier: GO:0005302
Synonyms: L-tyrosine permease activity
Parent terms: is a aromatic amino acid transmembrane transporter activity; is a L-amino acid transmembrane transporter activity
Aspect: molecular function
Evidence codes: IEA electronic annotation; ISS sequence or structural similarity

Genes annotated directly (1):
- slc16a10 (solute carrier family 16 member 10): enables, ISS; IEA
